# Zzz3 (zinc finger, ZZ domain containing 3)

Organism: Mus musculus
Source: RegNetwork

Targets (10):
- Dr1 (down-regulator of transcription 1)
- Kat14 (lysine acetyltransferase 14)
- Kat2a (K(lysine) acetyltransferase 2A)
- Kat2b (K(lysine) acetyltransferase 2B)
- Map3k7 (mitogen-activated protein kinase kinase kinase 7)
- Mbip (MAP3K12 binding inhibitory protein 1)
- Pole4 (polymerase (DNA-directed), epsilon 4 (p12 subunit))
- Sgf29 (SAGA complex associated factor 29)
- Tfcp2l1 (transcription factor CP2-like 1)
- Yeats2 (YEATS domain containing 2)
